GO term: positive regulation of integrin biosynthetic process
Species: Gallus gallus
Database: Gene Ontology annotations
Description: Any process that activates or increases the frequency, rate or extent of the chemical reactions and pathways resulting in the formation of integrins.
Identifier: GO:0045726
Synonyms: positive regulation of integrin anabolism; positive regulation of integrin biosynthesis; positive regulation of integrin formation; positive regulation of integrin synthesis; up regulation of integrin biosynthetic process; up-regulation of integrin biosynthetic process
Parent terms: is a positive regulation of macromolecule biosynthetic process; is a regulation of integrin biosynthetic process; is a positive regulation of cellular component organization
Regulates: positively regulates integrin biosynthetic process
Aspect: biological process
Evidence codes: IEA electronic annotation; ISA sequence alignment; ISS sequence or structural similarity

Genes annotated directly (3):
- AR (androgen receptor): involved in, IEA
- NOX1 (NADPH oxidase 1): involved in, IEA
- TGFB2 (transforming growth factor beta 2): acts upstream of, ISS | involved in, ISA PMID:10401723
